Organism: Candida parapsilosis CDC317
Source: Gene Ontology annotations
Aspect: cellular component
Evidence codes: IEA electronic annotation

Genes annotated directly (2):
- CPAR2_201100 (uncharacterized protein): part of, IEA
- CPAR2_206070 (uncharacterized protein): part of, IEA

Further genes annotated to more specific terms (4):
- ASK1 (Ask1p)
- CPAR2_110120 (uncharacterized protein)
- DUO1 (Duo1p)
- SPC34 (Spc34p)

GO term: outer kinetochore
The region of a kinetochore most external to centromeric DNA; this outer region mediates kinetochore-microtubule interactions.
Identifier: GO:0000940
Synonyms: condensed chromosome outer kinetochore; condensed nuclear chromosome outer kinetochore; outer kinetochore of condensed chromosome; outer kinetochore of condensed nuclear chromosome
Parent terms: is a protein-containing complex; part of kinetochore
Child terms with annotated genes: MIS12/MIND type complex (1); Ndc80 complex (1); DASH complex (3)
